SIGLEC1 (Homo sapiens): relations recorded in curated interaction databases

SIGLEC1 interacts with BRD3 (BioGRID) [PMID 31753913]; MUC1 (HPRD) [PMID 10610356]; SPN (HPRD) [PMID 11238599]; TNR (HPRD) [PMID 10406848].